# Regulation of gene expression in beta cells

Organism: Homo sapiens
Source: Harmonizome dataset Reactome Pathways 2024
Set type: pathway
Association: protein-pathway associations from curated pathways
Measurement: association by literature curation

Genes (21):
- AKT1 (AKT serine/threonine kinase 1)
- AKT2 (AKT serine/threonine kinase 2)
- AKT3 (AKT serine/threonine kinase 3)
- FOXA2 (forkhead box A2)
- FOXA3 (forkhead box A3)
- FOXO1 (forkhead box O1)
- GCK (glucokinase)
- HNF1A (HNF1 homeobox A)
- HNF4A (hepatocyte nuclear factor 4 alpha)
- HNF4G (hepatocyte nuclear factor 4 gamma)
- IAPP (islet amyloid polypeptide)
- INS (insulin)
- MAFA (MAF bZIP transcription factor A)
- NEUROD1 (neuronal differentiation 1)
- NKX2-2 (NK2 homeobox 2)
- NKX6-1 (NK6 homeobox 1)
- PAX6 (paired box 6)
- PDX1 (pancreatic and duodenal homeobox 1)
- PKLR (pyruvate kinase L/R)
- RFX6 (regulatory factor X6)
- SLC2A2 (solute carrier family 2 member 2)

Link: https://reactome.org/PathwayBrowser/#/R-HSA-210745
